Gene list: WP_SEROTONIN_RECEPTOR_4_6_7_AND_NR3C_SIGNALING
Species: Homo sapiens
Database: MSigDB 2026.2.Hs, WikiPathways
Description: Serotonin receptor 4 6 7 and NR3C signaling
Exact source: WP734

Members (19):
- ATF1 (activating transcription factor 1)
- BRAF (B-Raf proto-oncogene, serine/threonine kinase)
- CREB1 (cAMP responsive element binding protein 1)
- EGR1 (early growth response 1)
- ELK1 (ETS transcription factor ELK1)
- ELK4 (ETS transcription factor ELK4)
- GNAS (GNAS complex locus)
- HTR4 (5-hydroxytryptamine receptor 4)
- HTR6 (5-hydroxytryptamine receptor 6)
- HTR7 (5-hydroxytryptamine receptor 7)
- MAP2K1 (mitogen-activated protein kinase kinase 1)
- MAP2K2 (mitogen-activated protein kinase kinase 2)
- MAPK1 (mitogen-activated protein kinase 1)
- MAPK3 (mitogen-activated protein kinase 3)
- MAPKAPK2 (MAPK activated protein kinase 2)
- NR3C1 (nuclear receptor subfamily 3 group C member 1)
- RAP1A (RAP1A, member of RAS oncogene family)
- RPS6KA5 (ribosomal protein S6 kinase A5)
- SRF (serum response factor)
